CENPB (centromere protein B)
Homo sapiens, RegNetwork

Targets (5):
- PARP1 (poly(ADP-ribose) polymerase 1)
- GFI1B (growth factor independent 1B transcriptional repressor)
- HAND2 (heart and neural crest derivatives expressed 2)
- PARP2 (poly(ADP-ribose) polymerase 2)
- CENPB (centromere protein B)
